Organism: Mus musculus
Source: DoRothEA, low-confidence levels D and E
Confidence scale: A (highest, curated) to E (lowest, predicted from motifs or co-expression)

Confidence D, positive mode of regulation (461):
Aars1, Abcc2, Acly, Actl6a, Adsl, Afap1, Afg3l2, Ago2, Ahctf1, Ak2, Aldh18a1, Aldh1l2, Anapc7, Ankle2, Ankrd17, Anln, Anp32b, Antxr1, Ap2b1, Ap3m1, Api5, Arfgef2, Arhgap21, Arhgef12, Arhgef2,
Arih2, Arpc1a, Atg16l1, Atp13a3, Atp2a2, Atr, Atxn2, Azin1, Bag1, Baz1b, Baz2a, Birc6, Bltp2, Brd8, Brd8dc, Brd9, Brwd1, Bub1, Bub1b, C1qbp, Canx, Capn7, Caprin1, Cast, Ccar1,
Ccnt1, Cct2, Cct3, Cct4, Cdc123, Cdc16, Cdc27, Cdc42bpb, Cdca2, Cdk12, Cdk5rap2, Celf1, Cenpf, Cep192, Cep295, Cep95, Chd1, Chd2, Chd4, Chd8, Chd9, Ckap5, Clip1, Cltc, Cnot1,
Copa, Copb1, Copb2, Copg1, Cops3, Cps1, Cpsf7, Crtc3, Csde1, Cse1l, Ctps1, Cul4a, Dcaf1, Dcaf8, Ddb1, Ddx17, Ddx21, Ddx31, Ddx42, Ddx46, Ddx55, Dek, Dgkd, Dhx36, Dhx8,
Dhx9, Dnaja1, Dnajc13, Dnajc2, Dnmt1, Dock5, Drosha, Dsp, Dync1h1, Ect2, Edrf1, Eftud2, Eif2s3x, Eif2s3y, Eif3a, Eif3b, Eif3d, Eif3e, Eif3l, Eif4b, Eif5b, Elp1, Elp2, Emc1, Ep300,
Ep400, Eprs1, Ewsr1, Exo1, Exosc10, Ezh2, Fanca, Fanci, Fhip2a, Flnb, Fnbp4, Fndc3b, Fubp1, Fxr1, Fyn, G3bp1, Gars1, Gart, Gcn1, Gdi2, Gemin5, Gfpt1, Gga2, Gmps, Gnl2,
Gpbp1l1, Gpcpd1, Gspt1, Gtf2i, Gtf3c1, Gtpbp4, Hdlbp, Heatr1, Heatr5a, Hectd1, Hells, Herc4, Hif1a, Hltf, Hmgcr, Hmgxb4, Hnrnpc, Hnrnpm, Hnrnpr, Hnrnpu, Hnrnpul1, Hp1bp3, Hsp90b1, Hspa4, Hspa9,
Huwe1, Iars1, Iars2, Ilf3, Ino80, Ints10, Ipo5, Ipo7, Iqgap1, Itgb1, Itpr1, Iws1, Kansl2, Kdm3b, Kdm4a, Kdm5a, Kdsr, Kif13a, Kif23, Kif5b, Klhdc4, Kmt2a, Kntc1, Kpnb1, Lama1,
Lama3, Larp1, Larp4b, Ldhb, Ldlr, Lifr, Limch1, Lmo7, Lrpprc, Luc7l, Luc7l2, Luc7l3, Macf1, Marchf6, Mars1, Mastl, Mbtd1, Mcm3ap, Mcm4, Mcm6, Mctp2, Mdm2, Mdm4, Mdn1, Med1,
Med13, Med14, Med17, Melk, Mga, Mirlet7f-2, Mlh1, Mphosph9, Mthfd1, Mthfd1l, Mtrr, Myo1e, Naa25, Nat10, Nav2, Ncapd2, Ncapd3, Ncapg2, Ncaph, Ncbp1, Ncor1, Nemf, Nfx1, Nipbl, Nktr,
Nol11, Nol8, Nom1, Nop58, Nploc4, Nr2c1, Nsd2, Nsun2, Nup107, Nup155, Nup160, Nup188, Nup205, Nup210, Nup214, Nup85, Nup88, Nup98, Nusap1, Nvl, Oga, Ogt, Orc2, Pabir2, Pabpc1,
Paip1, Palld, Paqr9, Parp1, Patl1, Paxbp1, Paxip1, Pcbp2, Pcid2, Pcnt, Pdcd11, Pds5a, Phc3, Phip, Pip5k1a, Pkm, Pmm2, Pnpt1, Pola1, Pole, Polr1a, Polr1b, Polr2b, Polr3a, Ppp4r3a,
Prc1, Prkdc, Prmt7, Prpf3, Prpf31, Prpf40a, Prpf4b, Prrc2b, Prrc2c, Psip1, Ptcd3, Ptprf, Pum1, Pum3, Pyroxd1, Racgap1, Rad21, Rad54l, Rars1, Rbbp4, Rbbp7, Rbm25, Rbm26, Rbm33, Rbm39,
Rbm5, Rc3h1, Rev1, Rfwd3, Rif1, Riok1, Rnf10, Rnf213, Rp1, Rpa1, Rpgr, Rpn2, Rrm1, Rrp1b, Rsrc2, Safb, Safb2, Sart3, Sec16a, Sec23ip, Sec31a, Septin2, Setd5, Setdb1, Setx,
Sf3a3, Sf3b1, Sf3b3, Sfswap, Sin3a, Slc38a1, Slf1, Smarcc1, Smc3, Smc4, Smchd1, Smg1, Smg5, Snd1, Snhg4, Snord92, Snrnp200, Snrnp40, Snrnp48, Son, Sptan1, Sptbn1, Srcap, Srebf2, Srp68,
Srp72, Srpk1, Srrm1, Srsf11, Ssr1, St13, Stil, Stt3a, Sub1, Supt16, Supt20, Supt6, Suz12, Taf1, Tars1, Tcerg1, Tcof1, Tent4a, Tfg, Tfrc, Thoc1, Thumpd3, Ticrr, Tnpo1, Tnrc6a,
Top2a, Topbp1, Tpp2, Tpr, Trio, Trp53bp1, Trpm7, Trrap, Tsen2, Ttc17, Tubgcp4, Txndc11, Txndc5, Txnrd1, U2surp, Uba2, Ubap2l, Ube3c, Ubn1, Ubp1, Ubr4, Ubr5, Uggt1, Uqcrc2, Urb1,
Usp22, Usp24, Usp34, Usp36, Usp39, Usp7, Usp9x, Utp18, Utp20, Utp6, Wac, Wapl, Wars1, Wdr26, Wdr43, Wnk1, Xpo1, Xpo5, Xpo6, Xpot, Xrcc5, Xrcc6, Yars1, Ybx3, Yeats2,
Yme1l1, Zc3h11a, Zc3h14, Zc3h7a, Zcchc8, Zfc3h1, Zfp207, Zfp638, Zfp831, Zfr, Znfx1

Transcription factor: Glyr1 (glyoxylate reductase 1 homolog (Arabidopsis))
